Organism: Homo sapiens
Source: ChEA3 tissue library, circulatory
Content: genes co-expressed with the factor in samples of this tissue

Co-expressed genes (300):
VCPIP1, RLIM, PTPN4, ZNF765, HAPSTR1, MORC3, EXOC8, SLC60A2, ZNF426, BIRC6, ZNF557, CACUL1, BRWD1, ZNF555, LCOR, MED13, SMAD4, ZNF460, RP11-252A24.2, ZNF124, GPATCH2L, ATAD2B, VPS13C, RIF1, RICTOR,
ANGEL2, AFG2A, ZNF264, CEP97, HACE1, UBR2, ANKRD36B, ZBED6, SP3, RAPGEF6, ERCC6L2, ERBIN, ZNF654, POLK, SETX, LIN7C, ZYG11B, ZBTB11, ANKRD36C, ZFX, ZNF850, ZZZ3, PALS2, XRN1, MIB1,
ANKRD36, TAOK1, SMAD2, LRIG2, MTO1, ARID2, ARIH1, ZNF788P, TBL1XR1, RGPD5, DNAJB14, ZBTB10, PTAR1, PAPOLG, B3GALNT2, ZNF224, DYRK1A, KRT18P57, ZNF292, RLF, ZNF808, ACAP2, FBXL4, PTBP2, INPP5B,
RP11-214J9.1, FRYL, TASOR, TULP4, ZNF780A, ZNF644, CTDSPL2, HELZ, ARMC8, CEP295, FEM1B, INO80D, FOXN2, OTULIN, ZNF200, TOR1AIP2, RP11-176H8.1, MYO9A, RAP2A, KIAA0825, RBM15, AGO3, MTMR9, SMG1P1, DENND4C,
TRIM33, ZNF250, ZNF546, CEP350, ZMYM2, ZNF639, SBNO1, KDM5A, RSBN1, ZNF490, DST, SMG1P3, USP34, ZNF225, PPP6R3, FBXW7, GDAP2, DMXL1, RBM12B, GAPVD1, PPP1R12A, RC3H1, ARFGEF1, ZNF776, ZNF568,
ZNF611, ZNF407, CTD-2245F17.3, CHD1, PANK3, ZNF234, NAPG, WHAMMP3, APPL1, OTUD7B, ZNF638, ZDBF2, SLC35A3, ZNF254, TTC39B, DGKH, ACOX1, CPLANE1, ZNF440, ZNF780B, MGA, PRR14L, RP11-5N19.3, CRLF3, KANSL1L,
RP11-160A9.3, ZFP30, RNF217, ZNF283, INSL6, MACF1, PDS5B, MLH3, STXBP4, ARL5A, ELF2, ZNF252P, REST, AGTPBP1, CHD9, TOGARAM1, ZNF813, MPHOSPH9, SAMD8, ZFP14, SPOPL, ABCA5, RANBP2, PTEN, LNPEP,
CUL5, ATE1, RANBP17, DCP2, ZNF562, RBM27, CRYBG3, CLASP2, DENND6A, CTD-2381F24.1, RP11-274B21.1, CNTLN, ZNF570, PIK3C3, S100PBP, NPHP3, DICER1, EXOSC6, DCUN1D1, SFT2D2, HECA, DOP1A, ZNF587B, PDXDC2P, MTHFD2L,
TTC21B, CNOT2, RP11-52I18.1, CCNT2, MCM9, ZFYVE16, NBEAL1, ZNF347, TNRC6B, PIAS2, SLC1A6, ZBTB25, MCPH1, ZNF667, RP11-475E11.2, CTB-20D2.1, PIKFYVE, SPG11, USP15, CEP85L, BAZ2B, ZNF445, BLTP1, ZNF141, BDP1,
FBXL20, ZBTB34, RP11-406H23.5, DENND4A, RP11-311B14.1, TMED8, USP37, SLC35F5, SMG1P4, ZNF548, ZNF160, HMBOX1, CCNT1, CCDC30, EPS15, SBF2, TMEM236, PSMD10P1, NUFIP2, NPAT, INTS6, USP24, GLB1L3, RBAK, ZNF24,
C12orf76, UBR1, SHPRH, RP4-728D4.3, UBR5, SEPSECS, PHF20L1, SNX13, TMEM14EP, ZNF652, AFTPH, RP11-632K20.7, GADL1, CEP192, ZNF417, HYCC2, BRWD3, ZNF674, ZNF626, EDDM3CP, INPP4A, DISC1, KMT2C, RP11-453N18.1, PHIP,
N4BP2, PCCA, ZC3H11A, TIMM9P1, CBX3P3, ZNF8, MAPKAPK5, FBXL3, TMEM67, FAM135A, ZNF148, FAM227A, BNIP2, RO60, RUFY2, PEX13, LTN1, FER, PRKD3, ZNF431, WDR7, RCVRN, RP11-673D15.8, ASPA, PGBD2

Transcription factor: ZNF451 (zinc finger protein 451)
